compact myelin
Homo sapiens, Harmonizome dataset COMPARTMENTS Curated Protein Localization Evidence Scores

The portion of the myelin sheath in which layers of cell membrane are tightly juxtaposed, completely excluding cytoplasm. The juxtaposed cytoplasmic surfaces form the major dense line, while the juxtaposed extracellular surfaces form the interperiod line visible in electron micrographs. (Gene Ontology, GO_0043218)

Set type: cellular component
Association: protein-cellular component associations by integrating evidence from manual literature curation
Measurement: association by literature curation

Genes (15):
SIRT2, NCMAP, PTEN, PRKCI, MAG, CLDN5, CDH1, PLLP, PALS1, MARVELD2, JAM3, ANXA2, CD59, MBP, MPDZ
